# FBXO44

Organism: Homo sapiens
Source: Harmonizome dataset Pathway Commons Protein-Protein Interactions
Set type: interacting protein
Association: protein-protein associations from low-throughput or high-throughput protein-protein interaction data
Measurement: association by data aggregation

F-box protein 44. This gene encodes a member of the F-box protein family which is characterized by an approximately 40 amino acid motif, the F-box. The F-box proteins constitute one of the four subunits of the ubiquitin protein ligase complex called SCFs (SKP1-cullin-F-box), which function in phosphorylation-dependent ubiquitination. The F-box proteins are divided into 3 classes: Fbws containing WD-40 domains, Fbls containing leucine-rich repeats, and Fbxs containing either different protein-protein interaction modules or no recognizable motifs. The protein encoded by this gene belongs to the Fbxs class. It is also a member of the NFB42 (neural F Box 42 kDa) family, similar to F-box only protein 2 and F-box only protein 6. Several alternatively spliced transcript variants encoding two distinct isoforms have been found for this gene. [provided by RefSeq, Feb 2015] (NCBI Entrez Gene Database, 93611)

Genes (64):
- CUL4B (cullin 4B)
- CUL1 (cullin 1)
- FEM1B (fem-1 homolog B)
- ECPAS (Ecm29 proteasome adaptor and scaffold)
- NEDD8 (NEDD8 ubiquitin like modifier)
- DCAF4 (DDB1 and CUL4 associated factor 4)
- KLHL8 (kelch like family member 8)
- SKP2 (S-phase kinase associated protein 2)
- KLHL13 (kelch like family member 13)
- LRR1 (leucine rich repeat protein 1)
- DCAF11 (DDB1 and CUL4 associated factor 11)
- BTBD1 (BTB domain containing 1)
- BRCA1 (BRCA1 DNA repair associated)
- BTBD9 (BTB domain containing 9)
- CKS1B (CDC28 protein kinase regulatory subunit 1B)
- RBX1 (ring-box 1)
- KLHL20 (kelch like family member 20)
- COPS9 (COP9 signalosome subunit 9)
- SMAD1 (SMAD family member 1)
- FBXO7 (F-box protein 7)
- FBXO22 (F-box protein 22)
- CUL2 (cullin 2)
- UCHL3 (ubiquitin C-terminal hydrolase L3)
- COPS7A (COP9 signalosome subunit 7A)
- CUL5 (cullin 5)
- DDB2 (damage specific DNA binding protein 2)
- COPS5 (COP9 signalosome subunit 5)
- DCAF1 (DDB1 and CUL4 associated factor 1)
- FBXO17 (F-box protein 17)
- KLHL42 (kelch like family member 42)
- ERCC8 (ERCC excision repair 8, CSA ubiquitin ligase complex subunit)
- CUL3 (cullin 3)
- TGFBR1 (transforming growth factor beta receptor 1)
- CLPB (ClpB family mitochondrial disaggregase)
- SMURF1 (SMAD specific E3 ubiquitin protein ligase 1)
- ACVR1 (activin A receptor type 1)
- COPS7B (COP9 signalosome subunit 7B)
- GPS1 (G protein pathway suppressor 1)
- BTBD2 (BTB domain containing 2)
- COPS6 (COP9 signalosome subunit 6)
- FBXO11 (F-box protein 11)
- SHKBP1 (SH3KBP1 binding protein 1)
- ZYG11B (zyg-11 family member B, cell cycle regulator)
- UBC (ubiquitin C)
- TOR1AIP2 (torsin 1A interacting protein 2)
- COPS3 (COP9 signalosome subunit 3)
- KLHL24 (kelch like family member 24)
- KLHL22 (kelch like family member 22)
- COPS8 (COP9 signalosome subunit 8)
- BARD1 (BRCA1 associated RING domain 1)
- FBXW9 (F-box and WD repeat domain containing 9)
- DTL (denticleless E3 ubiquitin protein ligase adapter)
- CRBN (cereblon)
- COPS2 (COP9 signalosome subunit 2)
- COPS4 (COP9 signalosome subunit 4)
- DDA1 (DET1 and DDB1 associated 1)
- KLHL15 (kelch like family member 15)
- ELOC (elongin C)
- KCTD3 (potassium channel tetramerization domain containing 3)
- SKP1 (S-phase kinase associated protein 1)
- CUL4A (cullin 4A)
- KLHL9 (kelch like family member 9)
- BMPR1B (bone morphogenetic protein receptor type 1B)
- LRRC14 (leucine rich repeat containing 14)

Link: http://www.ncbi.nlm.nih.gov/gene/93611
